temporal arteritis
Mus musculus, Alliance of Genome Resources disease annotations

A central nervous system vasculitis that is characterized by inflammation of the lining of arteries, often arteries in the head.

Identifier: DOID:13375
Synonyms: cranial arteritis; giant cell aortic arteritis; giant cell aortitis; Giant Cell Aortitis, Horton's; Giant Cell Arteritis; Horton's Disease
Parent terms: is a autoimmune disease of central nervous system; is a autoimmune disease of cardiovascular system; is a central nervous system vasculitis; is a primary immunodeficiency disease; is a Arteritis; is a vascular skin disease
Evidence codes: IEA electronic annotation

Associated genes (25):
- Ccl12 (C-C motif chemokine ligand 12): implicated via orthology, IEA based on CCL2 (Hsa)
- Ccl2 (C-C motif chemokine ligand 2): implicated via orthology, IEA based on CCL2 (Hsa)
- Chi3l1 (chitinase 3 like 1): marker via orthology, IEA based on CHI3L1 (Hsa)
- Crh (corticotropin releasing hormone): implicated via orthology, IEA based on CRH (Hsa)
- Crp (C-reactive protein, pentraxin-related): marker via orthology, IEA based on CRP (Hsa)
- Csf2 (colony stimulating factor 2 (granulocyte-macrophage)): marker via orthology, IEA based on CSF2 (Hsa)
- Dll1 (delta like canonical Notch ligand 1): marker via orthology, IEA based on DLL1 (Hsa)
- Eln (elastin): implicated via orthology, IEA based on ELN (Hsa)
- Fcgr2b (Fc receptor, IgG, low affinity IIb): implicated via orthology, IEA based on FCGR2A (Hsa)
- Fcgr3 (Fc receptor, IgG, low affinity III): implicated via orthology, IEA based on FCGR2A (Hsa)
- Fcgr4 (Fc receptor, IgG, low affinity IV): implicated via orthology, IEA based on FCGR3A (Hsa)
- H2-Eb1 (histocompatibility 2, class II antigen E beta): implicated via orthology, IEA based on HLA-DRB1 (Hsa)
- H2-Eb2 (histocompatibility 2, class II antigen E beta2): implicated via orthology, IEA based on HLA-DRB1 (Hsa)
- Ifng (interferon gamma): implicated via orthology, IEA based on IFNG (Hsa)
- Il17a (interleukin 17A): marker via orthology, IEA based on IL17A (Hsa) | implicated via orthology, IEA based on IL17A (Hsa)
- Il18 (interleukin 18): implicated via orthology, IEA based on IL18 (Hsa)
- Il21r (interleukin 21 receptor): implicated via orthology, IEA based on IL21R (Hsa)
- Il4 (interleukin 4): implicated via orthology, IEA based on IL4 (Hsa)
- Jag1 (jagged 1): marker via orthology, IEA based on JAG1 (Hsa)
- Mbl2 (mannose-binding lectin (protein C) 2): implicated via orthology, IEA based on MBL2 (Hsa)
- Mfge8 (milk fat globule EGF and factor V/VIII domain containing): implicated via orthology, IEA based on MFGE8 (Hsa)
- Mmp2 (matrix metallopeptidase 2): implicated via orthology, IEA based on MMP2 (Hsa)
- Mmp9 (matrix metallopeptidase 9): implicated via orthology, IEA based on MMP9 (Hsa)
- Ptpn22 (protein tyrosine phosphatase, non-receptor type 22 (lymphoid)): implicated via orthology, IEA based on PTPN22 (Hsa)
- Tlr4 (toll-like receptor 4): implicated via orthology, IEA based on TLR4 (Hsa)
